Organism: Mus musculus (genes given as human orthologs)
Source: Harmonizome dataset MPO Gene-Phenotype Associations
Set type: phenotype
Association: gene-phenotype associations from phenotyping studies of knockout mice
Measurement: association by various assays depending on phenotype

Genes (93):
- AICDA (activation induced cytidine deaminase)
- ASH1L (ASH1 like histone lysine methyltransferase)
- ATM (ATM serine/threonine kinase)
- AVPR1A (arginine vasopressin receptor 1A)
- B3GNT5 (UDP-GlcNAc:betaGal beta-1,3-N-acetylglucosaminyltransferase 5)
- BACH2 (BACH transcriptional regulator 2)
- BTLA (B and T lymphocyte associated)
- CABIN1 (calcineurin binding protein 1)
- CARD11 (caspase recruitment domain family member 11)
- CD180 (CD180 molecule)
- CD19 (CD19 molecule)
- CD28 (CD28 molecule)
- CD40 (CD40 molecule)
- CD40LG (CD40 ligand)
- CD79A (CD79a molecule)
- CD83 (CD83 molecule)
- CH25H (cholesterol 25-hydroxylase)
- CLK1 (CDC like kinase 1)
- CR2 (complement C3d receptor 2)
- CYLD (CYLD lysine 63 deubiquitinase)
- DLK1 (delta like non-canonical Notch ligand 1)
- DLL1 (delta like canonical Notch ligand 1)
- FAS (Fas cell surface death receptor)
- FASLG (Fas ligand)
- FCER1G (Fc epsilon receptor Ig)
- FCER2 (Fc epsilon receptor II)
- FCGR2B (Fc gamma receptor IIb)
- FPR2 (formyl peptide receptor 2)
- GAPT (GRB2 binding adaptor protein, transmembrane)
- GCNT3 (glucosaminyl (N-acetyl) transferase 3, mucin type)
- GIMAP1-GIMAP5 (GIMAP1-GIMAP5 readthrough)
- HOXC4 (homeobox C4)
- ICOS (inducible T cell costimulator)
- ICOSLG (inducible T cell costimulator ligand)
- IFNG (interferon gamma)
- IGHD (immunoglobulin heavy constant delta)
- IGHG1 (immunoglobulin heavy constant gamma 1 (G1m marker))
- IGHM (immunoglobulin heavy constant mu)
- IGLL1 (immunoglobulin lambda like polypeptide 1)
- IKZF3 (IKAROS family zinc finger 3)
- IL13 (interleukin 13)
- IL13RA2 (interleukin 13 receptor subunit alpha 2)
- IL17A (interleukin 17A)
- IL2 (interleukin 2)
- IL21R (interleukin 21 receptor)
- IL2RA (interleukin 2 receptor subunit alpha)
- IL6ST (interleukin 6 cytokine family signal transducer)
- IRF1 (interferon regulatory factor 1)
- ITFG2 (integrin alpha FG-GAP repeat containing 2)
- ITPKB (inositol-trisphosphate 3-kinase B)
- LIG4 (DNA ligase 4)
- LY86 (lymphocyte antigen 86)
- LYN (LYN proto-oncogene, Src family tyrosine kinase)
- MAP3K14 (mitogen-activated protein kinase kinase kinase 14)
- MAP4K3 (mitogen-activated protein kinase kinase kinase kinase 3)
- MIR150 (microRNA 150)
- MTA3 (metastasis associated 1 family member 3)
- MYD88 (MYD88 innate immune signal transduction adaptor)
- MYSM1 (Myb like, SWIRM and MPN domains 1)
- NEDD4 (NEDD4 E3 ubiquitin protein ligase)
- NFATC1 (nuclear factor of activated T cells 1)
- NFKB2 (nuclear factor kappa B subunit 2)
- NFKBIA (NFKB inhibitor alpha)
- NPY1R (neuropeptide Y receptor Y1)
- PDCD1 (programmed cell death 1)
- PIK3AP1 (phosphoinositide-3-kinase adaptor protein 1)
- PIK3CD (phosphatidylinositol-4,5-bisphosphate 3-kinase catalytic subunit delta)
- PKN1 (protein kinase N1)
- POU2AF1 (POU class 2 homeobox associating factor 1)
- PVR (PVR cell adhesion molecule)
- REL (REL proto-oncogene, NF-kB subunit)
- RGS13 (regulator of G protein signaling 13)
- RIF1 (replication timing regulatory factor 1)
- RNF8 (ring finger protein 8)
- SH2D1A (SH2 domain containing 1A)
- SH2D3C (SH2 domain containing 3C)
- SIAE (sialic acid acetylesterase)
- SPIB (Spi-B transcription factor)
- SPPL2A (signal peptide peptidase like 2A)
- SYK (spleen associated tyrosine kinase)
- SYTL1 (synaptotagmin like 1)
- TANK (TRAF family member associated NFKB activator)
- TIMD4 (T cell immunoglobulin and mucin domain containing 4)
- TIPE2 (TNF alpha induced protein 8 like 2)
- TNFRSF13C (TNF receptor superfamily member 13C)
- TNFRSF21 (TNF receptor superfamily member 21)
- TNFRSF9 (TNF receptor superfamily member 9)
- TNFSF15 (TNF superfamily member 15)
- TNIP1 (TNFAIP3 interacting protein 1)
- UNC93B1 (unc-93B1 regulator of TLR signaling)
- VAV2 (vav guanine nucleotide exchange factor 2)
- ZAP70 (zeta chain of T cell receptor associated protein kinase 70)
- ZC3H12A (zinc finger CCCH-type containing 12A)

Gene set: abnormal igg2b level
deviation from the normal levels of immunoglobulin class G2b level (Mammalian Phenotype Ontology, MP_0020177)
Link: http://www.informatics.jax.org/searches/Phat.cgi?id=MP:0020177
